alpha-1,6-mannosyltransferase activity
Canis lupus familiaris, Gene Ontology annotations

Catalysis of the transfer of a mannose residue to an oligosaccharide, forming an alpha-(1->6) linkage.

Identifier: GO:0000009
Synonyms: 1,6-alpha-mannosyltransferase activity
Parent terms: is a mannosyltransferase activity
Child terms with annotated genes: dol-P-Man:Man(7)GlcNAc(2)-PP-Dol alpha-1,6-mannosyltransferase activity (1); GDP-Man:Man(2)GlcNAc(2)-PP-Dol alpha-1,6-mannosyltransferase activity (1); dol-P-Man:Man(1)GlcN-acyl-PI alpha-1,6-mannosyltransferase activity (1)
Aspect: molecular function
Evidence codes: IBA biological aspect of ancestor; IEA electronic annotation

Genes annotated directly (2):
- ALG12 (ALG12 alpha-1,6-mannosyltransferase): enables, IBA; IEA
- PIGV (phosphatidylinositol glycan anchor biosynthesis class V): enables, IEA

Further genes annotated to more specific terms (1):
ALG2
